# Premature birth

Organism: Homo sapiens
Source: Human Phenotype Ontology gene annotations

The birth of a baby of less than 37 weeks of gestational age.

Genes with this phenotype in their diseases (195):
- ABCA12: autosomal recessive congenital ichthyosis 4B (OMIM:242500, 9/12)
- ABCA3: Pediatric acute respiratory distress syndrome (ORPHA:685082, frequent)
- ABCB11: Intrahepatic cholestasis of pregnancy (ORPHA:69665, very rare)
- ABCB4: cholestasis, intrahepatic, of pregnancy, 3 (OMIM:614972); Intrahepatic cholestasis of pregnancy (ORPHA:69665, very rare)
- ACTA1: Intermediate nemaline myopathy (ORPHA:171433, occasional); Severe congenital nemaline myopathy (ORPHA:171430, occasional)
- ADAMTS2: Dermatosparaxis Ehlers-Danlos syndrome (ORPHA:1901, frequent); Ehlers-Danlos syndrome, dermatosparaxis type (OMIM:225410, 9/15)
- ADAMTSL2: Dermatosparaxis Ehlers-Danlos syndrome (ORPHA:1901, frequent)
- AIMP1: leukodystrophy, hypomyelinating, 3 (OMIM:260600)
- AK2: reticular dysgenesis (OMIM:267500, 4/6)
- ALB: Congenital analbuminemia (ORPHA:86816, frequent)
- ALDH3A2: Sjögren-Larsson syndrome (ORPHA:816, occasional)
- ALG12: ALG12-CDG (ORPHA:79324, occasional)
- ALG8: ALG8-CDG (ORPHA:79325, frequent)
- AMOTL1: craniofaciocardiohepatic syndrome (OMIM:621192, 1/1)
- ANKRD11: KBG syndrome (OMIM:148050, 10/42)
- ARHGAP31: Adams-Oliver syndrome (ORPHA:974, occasional)
- ARID2: Coffin-Siris syndrome 6 (OMIM:617808, 1/1)
- ASCC1: spinal muscular atrophy with congenital bone fractures 2 (OMIM:616867, 2/2)
- ATP8B1 (ATPase phospholipid transporting 8B1): Intrahepatic cholestasis of pregnancy (ORPHA:69665, very rare); cholestasis, intrahepatic, of pregnancy, 1 (OMIM:147480)
- B4GALT1: B4GALT1-CDG (ORPHA:79332, occasional)
- BCR: Distal 22q11.2 microdeletion syndrome (ORPHA:261330, very frequent)
- BRAF: cardiofaciocutaneous syndrome 1 (OMIM:115150); Cardiofaciocutaneous syndrome (ORPHA:1340, frequent)
- BRD4: Cornelia de Lange syndrome (ORPHA:199, frequent)
- BSND: Bartter syndrome type 4 (ORPHA:89938, frequent); Bartter disease type 4A (OMIM:602522)
- CAPNS1: primary pulmonary hypertension 6 (OMIM:620777, 3/4)
- CCDC47: trichohepatoneurodevelopmental syndrome (OMIM:618268, 1/4)
- CDON: Microform holoprosencephaly (ORPHA:280200, frequent)
- CLCN7: hypopigmentation, organomegaly, and delayed myelination and development (OMIM:618541, 2/2)
- CLCNKA: Bartter syndrome type 4 (ORPHA:89938, frequent); Bartter disease type 4B (OMIM:613090)
- CLCNKB: Bartter syndrome type 4 (ORPHA:89938, frequent); Bartter disease type 4B (OMIM:613090)
- CNTN1: Compton-North congenital myopathy (OMIM:612540, 4/4)
- COL11A1: Autosomal dominant myopia-midfacial retrusion-sensorineural hearing loss-rhizomelic dysplasia syndrome (ORPHA:440354, frequent)
- COL1A1: Classical Ehlers-Danlos syndrome (ORPHA:287, occasional); osteogenesis imperfecta type 2 (OMIM:166210)
- COL1A2 (collagen type I alpha 2 chain): osteogenesis imperfecta type 2 (OMIM:166210)
- COL3A1: Vascular Ehlers-Danlos syndrome (ORPHA:286, frequent)
- COL5A1: Classical Ehlers-Danlos syndrome (ORPHA:287, occasional)
- COL5A2: Classical Ehlers-Danlos syndrome (ORPHA:287, occasional)
- COPB2: osteoporosis, childhood- or juvenile-onset, with developmental delay (OMIM:619884, 3/6)
- CRB2: ventriculomegaly-cystic kidney disease (OMIM:219730, occasional)
- CRIPTO: Microform holoprosencephaly (ORPHA:280200, frequent)
- CRKL: Distal 22q11.2 microdeletion syndrome (ORPHA:261330, very frequent)
- CYP11A1: Inherited isolated adrenal insufficiency due to partial CYP11A1 deficiency (ORPHA:289548, frequent); 46,XY difference of sex development-adrenal insufficiency due to CYP11A1 deficiency (ORPHA:168558, frequent)
- DCLRE1B: dyskeratosis congenita, autosomal recessive 8 (OMIM:620133, 1/3)
- DHCR7: Smith-Lemli-Opitz syndrome (OMIM:270400)
- DHPS: neurodevelopmental disorder with seizures and speech and walking impairment (OMIM:618480, 1/5)
- DISP1 (dispatched RND transporter family member 1): Microform holoprosencephaly (ORPHA:280200, frequent)
- DLK1: Kagami-Ogata syndrome due to paternal uniparental disomy of chromosome 14 (ORPHA:96334, frequent); Temple syndrome due to maternal uniparental disomy of chromosome 14 (ORPHA:96184, frequent)
- DLL1: Microform holoprosencephaly (ORPHA:280200, frequent)
- DLL4: Adams-Oliver syndrome (ORPHA:974, occasional)
- DMPK: Congenital-onset Steinert myotonic dystrophy (ORPHA:589821, frequent)
- DOCK6: Adams-Oliver syndrome (ORPHA:974, occasional)
- EBF3: Distal deletion 10q syndrome (ORPHA:96148, occasional)
- EOGT: Adams-Oliver syndrome (ORPHA:974, occasional)
- ESCO2: Roberts syndrome (ORPHA:3103, frequent)
- FBN1: progeroid and marfanoid aspect-lipodystrophy syndrome (OMIM:616914, 1/1)
- FBXL4: mitochondrial DNA depletion syndrome 13 (OMIM:615471, 7/52)
- FBXO22: Tayoun-Maawali syndrome (OMIM:621184, 7/15)
- FCSK: congenital disorder of glycosylation with defective fucosylation 2 (OMIM:618324, 1/2)
- FDXR: Optic atrophy-ataxia-peripheral neuropathy-global developmental delay syndrome (ORPHA:543470, occasional)
- FGF8: Microform holoprosencephaly (ORPHA:280200, frequent)
- FGFR1: Microform holoprosencephaly (ORPHA:280200, frequent)
- FH: Fumaric aciduria (ORPHA:24, frequent)
- FIG4: Yunis-Varon syndrome (OMIM:216340)
- FLI1: Jacobsen syndrome (ORPHA:2308, frequent)
- FLNB: atelosteogenesis type I (OMIM:108720)
- FLVCR2: proliferative vasculopathy and hydranencephaly-hydrocephaly syndrome (OMIM:225790)
- FOXH1: Microform holoprosencephaly (ORPHA:280200, frequent)
- FZD4: Retinopathy of prematurity (ORPHA:90050, very frequent)
- GALK1: Galactokinase deficiency (ORPHA:79237, very rare)
- GAS1: Microform holoprosencephaly (ORPHA:280200, frequent)
- GATB (glutamyl-tRNA amidotransferase subunit B): combined oxidative phosphorylation deficiency 41 (OMIM:618838, 2/9)
- GATC (glutamyl-tRNA amidotransferase subunit C): combined oxidative phosphorylation deficiency 42 (OMIM:618839, 2/9)
- GBA1: Gaucher disease perinatal lethal (OMIM:608013)
- GFM1: Hepatoencephalopathy due to combined oxidative phosphorylation defect type 1 (ORPHA:137681, occasional)
- GINS3: Meier-Gorlin syndrome 9 (OMIM:621512, 1/4)
- GLB1: GM1 gangliosidosis type 2 (OMIM:230600, 1/1)
- GLI2: Microform holoprosencephaly (ORPHA:280200, frequent)
- GON7: Galloway-Mowat syndrome (ORPHA:2065, frequent)
- HBB: Hemoglobin E disease (ORPHA:2133, occasional)
- HDAC8: Cornelia de Lange syndrome (ORPHA:199, frequent)
- HOXD13: VACTERL/VATER association (ORPHA:887, very frequent)
- HRAS: Costello syndrome (OMIM:218040)
- HYLS1: Hydrolethalus (ORPHA:2189, very frequent)
- IGHMBP2: autosomal recessive distal spinal muscular atrophy 1 (OMIM:604320)
- INTS11: neurodevelopmental disorder with motor and language delay, ocular defects, and brain abnormalities (OMIM:620428, 1/1)
- JKAMP (JNK1/MAPK8 associated membrane protein): neurodevelopmental disorder with seizures and impaired intellectual and language development (OMIM:621533, 1/1)
- KCNJ1 (potassium inwardly rectifying channel subfamily J member 1): Bartter disease type 2 (OMIM:241200)
- KIF7: Hydrolethalus (ORPHA:2189, very frequent)
- KLHL40: Severe congenital nemaline myopathy (ORPHA:171430, occasional)
- KLHL41: Intermediate nemaline myopathy (ORPHA:171433, occasional); Severe congenital nemaline myopathy (ORPHA:171430, occasional)
- KRAS: cardiofaciocutaneous syndrome 1 (OMIM:115150); Cardiofaciocutaneous syndrome (ORPHA:1340, frequent)
- LAGE3 (L antigen family member 3): Galloway-Mowat syndrome (ORPHA:2065, frequent)
- LMNA: Restrictive dermopathy (ORPHA:1662, very frequent)
- LMOD3: Severe congenital nemaline myopathy (ORPHA:171430, occasional); nemaline myopathy 10 (OMIM:616165, 7/21)
- LRP5: Retinopathy of prematurity (ORPHA:90050, very frequent)
- LSM7: leukodystrophy and cerebellar atrophy (OMIM:621191, 1/1)
- LTBP3: geleophysic dysplasia 3 (OMIM:617809, 1/3)
- LYN: autoinflammatory disease, systemic, with vasculitis (OMIM:620376, 1/1)
- MAGED2: Bartter disease type 5 (OMIM:300971)
- MAP2K1: cardiofaciocutaneous syndrome 1 (OMIM:115150); Cardiofaciocutaneous syndrome (ORPHA:1340, frequent)
- MAP2K2: cardiofaciocutaneous syndrome 1 (OMIM:115150); Cardiofaciocutaneous syndrome (ORPHA:1340, frequent)
- MAPK1: Distal 22q11.2 microdeletion syndrome (ORPHA:261330, very frequent)
- MAU2: Cornelia de Lange syndrome (ORPHA:199, frequent)
- MED12: FG syndrome type 1 (ORPHA:93932, frequent)
- MEG3: Kagami-Ogata syndrome due to paternal uniparental disomy of chromosome 14 (ORPHA:96334, frequent); Temple syndrome due to maternal uniparental disomy of chromosome 14 (ORPHA:96184, frequent)
- MMADHC: methylmalonic acidemia cblD type (OMIM:620953, 1/1)
- MTM1: X-linked centronuclear myopathy (ORPHA:596, frequent); X-linked myotubular myopathy (OMIM:310400, 10/42)
- MUSK: fetal akinesia deformation sequence 1 (OMIM:208150)
- MYH7: Ebstein malformation of the tricuspid valve (ORPHA:1880, very frequent)
- MYT1L: MYT1L-related developmental delay-intellectual disability-obesity syndrome (ORPHA:647799, occasional)
- NDP: Retinopathy of prematurity (ORPHA:90050, very frequent)
- NDUFB11: mitochondrial complex I deficiency, nuclear type 30 (OMIM:301021, 1/1)
- NDUFB3: mitochondrial complex I deficiency, nuclear type 25 (OMIM:618246, 1/1)
- NEB: Intermediate nemaline myopathy (ORPHA:171433, occasional); Severe congenital nemaline myopathy (ORPHA:171430, occasional)
- NIPBL: Cornelia de Lange syndrome (ORPHA:199, frequent)
- NLRP3: CINCA syndrome (ORPHA:1451, occasional)
- NODAL: Microform holoprosencephaly (ORPHA:280200, frequent)
- NOTCH1 (notch receptor 1): Adams-Oliver syndrome (ORPHA:974, occasional)
- NR1H4: Intrahepatic cholestasis of pregnancy (ORPHA:69665, very rare)
- NUP107: Galloway-Mowat syndrome (ORPHA:2065, frequent)
- NUP133 (nucleoporin 133): Galloway-Mowat syndrome (ORPHA:2065, frequent)
- OSGEP: Galloway-Mowat syndrome (ORPHA:2065, frequent)
- PAX2: Renal hypoplasia, bilateral (ORPHA:97362, occasional)
- PBX1: Renal hypoplasia, bilateral (ORPHA:97362, occasional)
- PCDH12: diencephalic-mesencephalic junction dysplasia syndrome 1 (OMIM:251280, 2/6)
- PEX1: Zellweger syndrome (ORPHA:912, frequent)
- PEX10: Zellweger syndrome (ORPHA:912, frequent)
- PEX11B: Zellweger syndrome (ORPHA:912, frequent)
- PEX12: Zellweger syndrome (ORPHA:912, frequent)
- PEX13: Zellweger syndrome (ORPHA:912, frequent)
- PEX14: Zellweger syndrome (ORPHA:912, frequent)
- PEX16: Zellweger syndrome (ORPHA:912, frequent)
- PEX19: Zellweger syndrome (ORPHA:912, frequent)
- PEX2: Zellweger syndrome (ORPHA:912, frequent)
- PEX26: Zellweger syndrome (ORPHA:912, frequent)
- PEX3: Zellweger syndrome (ORPHA:912, frequent)
- PEX5: Zellweger syndrome (ORPHA:912, frequent)
- PEX6 (peroxisomal biogenesis factor 6): Zellweger syndrome (ORPHA:912, frequent)
- PNPO: Pyridoxamine-5-phosphate deficiency-developmental and epileptic encephalopathy (ORPHA:79096, frequent); pyridoxal phosphate-responsive seizures (OMIM:610090)
- PPFIA3 (PPFI scaffold protein A3): PPFIA3-related neurodevelopmental disorder (OMIM:621122, 2/5)
- PTCH1 (patched 1): Microform holoprosencephaly (ORPHA:280200, frequent)
- PTH1R: chondrodysplasia Blomstrand type (OMIM:215045); Blomstrand lethal chondrodysplasia (ORPHA:50945, very frequent)
- QRSL1: combined oxidative phosphorylation deficiency 40 (OMIM:618835, 2/9)
- RAD21: Cornelia de Lange syndrome (ORPHA:199, frequent)
- RALGAPA1 (Ral GTPase activating protein catalytic subunit alpha 1): neurodevelopmental disorder with hypotonia, neonatal respiratory insufficiency, and thermodysregulation (OMIM:618797, 1/4)
- RBPJ: Adams-Oliver syndrome (ORPHA:974, occasional)
- RNU4ATAC: Roifman syndrome (OMIM:616651); Microcephalic osteodysplastic primordial dwarfism types I and III (ORPHA:2636, very frequent)
- RPL10: intellectual developmental disorder, X-linked, syndromic 35 (OMIM:300998, 1/3)
- RPS19: Diamond-Blackfan anemia 1 (OMIM:105650)
- RTL1: Kagami-Ogata syndrome due to paternal uniparental disomy of chromosome 14 (ORPHA:96334, frequent); Temple syndrome due to maternal uniparental disomy of chromosome 14 (ORPHA:96184, frequent)
- SARS2: hyperuricemia-pulmonary hypertension-renal failure-alkalosis syndrome (OMIM:613845, 3/3)
- SATB1: KOHLSCHUTTER-TONZ SYNDROME-LIKE (OMIM:619229, 2/25)
- SERPINE1: Congenital plasminogen activator inhibitor type 1 deficiency (ORPHA:465, frequent)
- SF3B4: Nager acrofacial dysostosis (OMIM:154400)
- SFTPB: Pediatric acute respiratory distress syndrome (ORPHA:685082, frequent)
- SFTPC: Pediatric acute respiratory distress syndrome (ORPHA:685082, frequent)
- SHH: Microform holoprosencephaly (ORPHA:280200, frequent)
- SIX3: Microform holoprosencephaly (ORPHA:280200, frequent)
- SKIC2: trichohepatoenteric syndrome 2 (OMIM:614602, 3/6)
- SLC12A1: Bartter disease type 1 (OMIM:601678, 5/5)
- SLC13A1: hyposulfatemia with skeletal dysplasia (OMIM:621654, 1/1)
- SLC16A2: Allan-Herndon-Dudley syndrome (ORPHA:59, very rare)
- SLC17A5: free sialic acid storage disease, infantile form (OMIM:269920)
- SLC26A3: congenital secretory chloride diarrhea 1 (OMIM:214700)
- SLC27A4: ichthyosis prematurity syndrome (OMIM:608649, 23/23); Ichthyosis-prematurity syndrome (ORPHA:88621, very frequent)
- SMARCAL1: Schimke immuno-osseous dysplasia (ORPHA:1830, frequent)
- SMC1A: Cornelia de Lange syndrome (ORPHA:199, frequent)
- SMC3: Cornelia de Lange syndrome (ORPHA:199, frequent)
- SMPD4: neurodevelopmental disorder with microcephaly, arthrogryposis, and structural brain anomalies (OMIM:618622, 7/18)
- SPINK5: Netherton syndrome (OMIM:256500, 5/9)
- STAT2 (signal transducer and activator of transcription 2): pseudo-TORCH syndrome 3 (OMIM:618886, 2/2)
- STRADA: polyhydramnios, megalencephaly, and symptomatic epilepsy (OMIM:611087, 15/16)
- SUFU (SUFU negative regulator of hedgehog signaling): Microform holoprosencephaly (ORPHA:280200, frequent)
- TGIF1: Microform holoprosencephaly (ORPHA:280200, frequent)
- THOC2: intellectual developmental disorder, X-linked, syndromic, Kumar type (OMIM:300957, 6/34)
- TMEM70: mitochondrial complex V (ATP synthase) deficiency, nuclear type 2 (OMIM:614052)
- TP53RK: Galloway-Mowat syndrome (ORPHA:2065, frequent)
- TPM3: Intermediate nemaline myopathy (ORPHA:171433, occasional)
- TPRKB: Galloway-Mowat syndrome (ORPHA:2065, frequent)
- TRAF7: cardiac, facial, and digital anomalies with developmental delay (OMIM:618164, 10/42)
- TRIP4: spinal muscular atrophy with congenital bone fractures 1 (OMIM:616866, 2/4)
- TSHR: familial hyperthyroidism due to mutations in TSH receptor (OMIM:609152, 1/1)
- VARS1: neurodevelopmental disorder with microcephaly, seizures, and cortical atrophy (OMIM:617802, 2/2)
- WARS2: parkinsonism-dystonia 3, childhood-onset (OMIM:619738, 1/1)
- WDR4: Galloway-Mowat syndrome (ORPHA:2065, frequent)
- WDR62: microcephaly 2, primary, autosomal recessive, with or without cortical malformations (OMIM:604317, 1/9)
- WDR73: Galloway-Mowat syndrome (ORPHA:2065, frequent)
- YARS1: neurologic, endocrine, and pancreatic disease, multisystem, infantile-onset 2 (OMIM:619418, 3/7)
- YRDC: Galloway-Mowat syndrome (ORPHA:2065, frequent)
- YWHAZ: Popov-Chang syndrome (OMIM:618428, 2/2)
- ZFX: intellectual developmental disorder, X-linked, syndromic 37 (OMIM:301118, 6/18)
- ZIC2: Microform holoprosencephaly (ORPHA:280200, frequent)
- ZMPSTE24: Restrictive dermopathy (ORPHA:1662, very frequent); restrictive dermopathy 1 (OMIM:275210, 8/8)
- ZNF699: DEGCAGS syndrome (OMIM:619488, 4/13)
- ZNF808: pancreatic agenesis 3 (OMIM:620991, 4/13)

Genes in whose patients this phenotype was looked for and not seen (4):
- RNU5B-1 (RNA, U5B small nuclear 1): neurodevelopmental disorder with seizures and joint laxity (OMIM:621302, 0/6)
- PPP2R5C (protein phosphatase 2 regulatory subunit B'gamma): Houge-Janssens syndrome 4 (OMIM:621185, 0/27)
- FEM1B (fem-1 homolog B): neurodevelopmental disorder with behavioral, ear, and skeletal abnormalities (OMIM:621263, 0/3)
- IFT140 (intraflagellar transport 140): Cranioectodermal dysplasia 5 (OMIM:621180, 0/1)

Further genes annotated to more specific terms (4):
ASNS, DBR1, PAN2, COQ4

Identifier: HP:0001622
Synonyms: Premature delivery; Premature delivery of affected infants; Preterm birth; Preterm delivery; Shortened gestation time
Parent terms: is a Abnormality of prenatal development or birth
Child terms with annotated genes: Premature birth following premature rupture of fetal membranes (1); Premature delivery because of cervical insufficiency or membrane fragility (3); Moderate to late preterm birth (4)
